GO term: 25-hydroxycholecalciferol-24-hydroxylase activity
Species: Homo sapiens
Database: Gene Ontology annotations
Description: Catalysis of the hydroxylation of C-24 of 25-hydroxycholecalciferol (25-hydroxyvitamin D3) to form 24(R),25-dihydroxycholecalciferol.
Identifier: GO:0008403
Synonyms: 25-hydroxyvitamin D3 24-hydroxylase activity
Parent terms: is a oxidoreductase activity, acting on paired donors, with incorporation or reduction of molecular oxygen; is a vitamin D 24-hydroxylase activity
Aspect: molecular function
Evidence codes: EXP inferred from experiment; IBA biological aspect of ancestor; IDA direct assay; IEA electronic annotation

Genes annotated directly (1):
- CYP24A1 (cytochrome P450 family 24 subfamily A member 1): enables, EXP PMID:11012668; EXP PMID:15574355; IDA PMID:24893882; IDA PMID:8679605; 2 more
